Organism: Homo sapiens
Source: ChEA3 tissue library, endocrine glands
Content: genes co-expressed with the factor in samples of this tissue

Co-expressed genes (300):
NANOS1, RSU1P2, PYHIN1, AC018735.1, AP000350.10, ACTG1P20, OTOA, FMO9P, AC008065.1, SACK1C, ACTG1P14, LZIC, TSSC2, CTD-2073O6.1, SNX29P1, TLR3, AC017083.2, AC004813.1, RP11-23E10.4, RP11-175B9.3, RP11-118H4.1, CH17-472G23.2, RP11-3L10.3, RP11-359H3.1, AC093106.4,
RP11-420H19.3, AC025750.5, CNOT8, RPL15P20, LY6G5C, UGT2A1, RP11-389O22.5, RP11-529H20.3, RP11-734J24.1, HNRNPA1P22, CD48, FAM161B, GTSF1, RPL26P35, AC009362.2, RP11-25H11.1, MYL12BP2, TTC16, RPL21P129, RP11-115L11.1, PLSCR5, AC010492.5, CTD-2015H6.2, SELENOWP1, RP11-1166P10.7,
RP11-481K16.2, AC096649.1, RP11-959F10.5, RNASE6, FUT2BP, IGBP1P1, AIMP2, EIF3LP2, RPL23AP71, RP4-570O12.2, RP1-228P16.7, ACTBP14, RPL23AP35, ANKRD37, NOXRED1, RAD51B, JMJD4, USP50, LY86, FASLG, RPL5P10, HERC2P4, HNRNPA1P38, EEF1A1P24, THUMPD3,
RPL12P25, AC005480.1, AL358852.1, HTR1D, RPL12P10, SEC22A, PDE4B, RPL36P2, LRRC3, AP000687.1, ANHX, TMCO2, RPS27P23, AC012501.3, PABPC1P4, CTD-2124B8.2, RP11-390K5.1, ACTBP8, RP11-33O4.2, RPS4XP13, FSCN3, TUBB8P7, MTRNR2L5, ATXN7L1, LMNTD1,
RPS4XP6, OSGEP, TUBAP2, ABI3, RP11-330H6.5, TMEM267, FBXO11, MTND2P9, CD53, NTAQ1, RPS11P5, TREM2, AC079250.1, NFATC2, MED6, ZNF134, TYROBP, ZNF71, CYP2F1, RPL5P17, RPSAP4, FNDC5, TSPAN19, ACYP1, CTC-539A10.7,
RHOG, ZBTB3, PKMYT1, BLNK, CTA-351J1.1, RP11-435F13.2, ENOPH1, GCSAML, LATS1, RP11-193E15.4, RPL23AP65, TIMM9, RP11-114H7.1, CYTH4, AC008753.3, CAMKMT, BORCS5, PFN1P2, RP11-159H3.1, NBDY, RP11-383G10.3, RHEX, ACAP1, FAM32A, CPPED1,
C21orf58, RP11-12M9.4, STYXL1, WNT9A, RP11-583F2.1, RPS26P28, AC096664.1, RPS3P6, ARHGDIG, TRMT13, RPSAP19, ADAMTS16, PM20D2, RP11-288H12.3, BDH1, HAUS5, LGI1, HECW1, PRELID3A, LAT2, HARBI1, ACTG1P15, RPS11P7, ZW10, GATC,
RP11-153M7.3, IDNK, RPS27AP1, CYP46A1, TECRL, RP11-7F17.1, ALKBH7, GPX1, PTMAP2, SMN2, IRF2, GMCL1, TMEM18, CTC-429P9.4, AC010677.5, SLC13A4, ENPP6, FAM153B, CD68, TMEM42, BMS1P2, SAMD1, MRPL48, RASL12, SLC19A3,
NAP1L1P1, ZNF525, EEF1GP2, RPL5P9, MFSD11, RP11-192H23.4, IFI27L2, ZNF891, YDJC, ARMH3, RPL23AP57, MILR1, ULK2, ZNF738, RPSAP47, EEF1A1P19, GIMAP5, H3P16, GTF2IP7, L3MBTL1, CT62, CDK10, AC073333.1, COPS9, ANKRD13C-DT,
RP11-34P1.2, HLA-DRB3, ZFAND2B, ZNF112, AC010980.2, TAF13, AC016739.2, RP4-665N4.4, HNRNPA1P39, ADAM5, CD302, CSF2RA, FTH1P1, PMS2P4, ALOX5, PARVG, NME7, RNF126P1, CDC40, EEF1A1P22, PDCD5P1, CCDC120, FBXO6, C1QC, FCER1G,
FRG2, AL023806.1, NT5C3B, LY75-CD302, GIMAP4, IPO7P2, CTTNBP2NL, ZNF141, CCR1, BZW2, ORC2, GALNT16, C1QB, NHEJ1, SGMS1, CCDC175, YIPF1, PRRG4, ALS2, CCDC88A, FTLP5, HNRNPA1P4, MS4A6A, ZNG1F, PLA2G2D,
SLC26A8, INTS9, RP11-603J24.7, CREB1, RAB33B, HCCS, RP11-829H16.2, HLA-L, ZNF227, SKINT1L, KDM5A, IGBP1, CCDC142, PPCS, RBM18, BANF1P3, GPR37L1, ALDOAP2, TAC4, RP11-646I6.3, NCKAP1L, CHST15, RP11-564A8.4, POTEI, ST7L

Transcription factor: ZNF701 (zinc finger protein 701)
